# Tongue cancer

Organism: Homo sapiens
Source: miEAA, MNDR precursor

microRNAs (528):
hsa-let-7a-1, hsa-let-7a-2, hsa-let-7a-3, hsa-let-7b, hsa-let-7c, hsa-let-7d, hsa-let-7e, hsa-let-7f-1, hsa-let-7f-2, hsa-let-7g, hsa-let-7i, hsa-mir-1-1, hsa-mir-1-2, hsa-mir-100, hsa-mir-101-1, hsa-mir-101-2, hsa-mir-103a-1, hsa-mir-103a-2, hsa-mir-103b-1, hsa-mir-103b-2, hsa-mir-105-1, hsa-mir-105-2, hsa-mir-106a, hsa-mir-106b, hsa-mir-107,
hsa-mir-10a, hsa-mir-10b, hsa-mir-1179, hsa-mir-1181, hsa-mir-1183, hsa-mir-1202, hsa-mir-1207, hsa-mir-122, hsa-mir-1224, hsa-mir-1227, hsa-mir-1228, hsa-mir-1229, hsa-mir-1231, hsa-mir-1233-1, hsa-mir-1233-2, hsa-mir-1234, hsa-mir-124-1, hsa-mir-124-2, hsa-mir-124-3, hsa-mir-1245a, hsa-mir-1245b, hsa-mir-1246, hsa-mir-1249, hsa-mir-1256, hsa-mir-1258,
hsa-mir-125a, hsa-mir-125b-1, hsa-mir-125b-2, hsa-mir-126, hsa-mir-1260a, hsa-mir-1266, hsa-mir-127, hsa-mir-1271, hsa-mir-1273c, hsa-mir-1275, hsa-mir-128-1, hsa-mir-128-2, hsa-mir-1285-1, hsa-mir-1285-2, hsa-mir-1286, hsa-mir-129-1, hsa-mir-129-2, hsa-mir-1290, hsa-mir-1293, hsa-mir-1296, hsa-mir-1297, hsa-mir-1299, hsa-mir-1301, hsa-mir-1302-1, hsa-mir-1302-2,
hsa-mir-1302-3, hsa-mir-1302-4, hsa-mir-1302-5, hsa-mir-1302-6, hsa-mir-1302-7, hsa-mir-1302-8, hsa-mir-1303, hsa-mir-1305, hsa-mir-130a, hsa-mir-130b, hsa-mir-132, hsa-mir-1322, hsa-mir-1323, hsa-mir-133a-1, hsa-mir-133a-2, hsa-mir-133b, hsa-mir-134, hsa-mir-135a-1, hsa-mir-135a-2, hsa-mir-135b, hsa-mir-136, hsa-mir-137, hsa-mir-138-1, hsa-mir-138-2, hsa-mir-139,
hsa-mir-141, hsa-mir-142, hsa-mir-143, hsa-mir-144, hsa-mir-145, hsa-mir-1469, hsa-mir-146a, hsa-mir-146b, hsa-mir-1471, hsa-mir-147a, hsa-mir-147b, hsa-mir-148a, hsa-mir-148b, hsa-mir-149, hsa-mir-150, hsa-mir-151a, hsa-mir-151b, hsa-mir-152, hsa-mir-153-1, hsa-mir-153-2, hsa-mir-154, hsa-mir-155, hsa-mir-15a, hsa-mir-15b, hsa-mir-16-1,
hsa-mir-16-2, hsa-mir-17, hsa-mir-181a-1, hsa-mir-181a-2, hsa-mir-181b-1, hsa-mir-181b-2, hsa-mir-181c, hsa-mir-181d, hsa-mir-182, hsa-mir-1827, hsa-mir-183, hsa-mir-184, hsa-mir-185, hsa-mir-186, hsa-mir-187, hsa-mir-188, hsa-mir-18a, hsa-mir-18b, hsa-mir-1909, hsa-mir-190a, hsa-mir-190b, hsa-mir-191, hsa-mir-1915, hsa-mir-192, hsa-mir-193a,
hsa-mir-193b, hsa-mir-194-1, hsa-mir-194-2, hsa-mir-195, hsa-mir-196a-1, hsa-mir-196a-2, hsa-mir-196b, hsa-mir-197, hsa-mir-198, hsa-mir-199a-1, hsa-mir-199a-2, hsa-mir-199b, hsa-mir-19a, hsa-mir-19b-1, hsa-mir-19b-2, hsa-mir-200a, hsa-mir-200b, hsa-mir-200c, hsa-mir-202, hsa-mir-204, hsa-mir-205, hsa-mir-206, hsa-mir-208a, hsa-mir-208b, hsa-mir-20a,
hsa-mir-20b, hsa-mir-21, hsa-mir-210, hsa-mir-211, hsa-mir-2110, hsa-mir-212, hsa-mir-214, hsa-mir-215, hsa-mir-216a, hsa-mir-216b, hsa-mir-217, hsa-mir-218-1, hsa-mir-218-2, hsa-mir-22, hsa-mir-221, hsa-mir-222, hsa-mir-223, hsa-mir-224, hsa-mir-2355, hsa-mir-23a, hsa-mir-23b, hsa-mir-24-1, hsa-mir-24-2, hsa-mir-25, hsa-mir-26a-1,
hsa-mir-26a-2, hsa-mir-26b, hsa-mir-27a, hsa-mir-27b, hsa-mir-28, hsa-mir-2861, hsa-mir-296, hsa-mir-297, hsa-mir-298, hsa-mir-299, hsa-mir-29a, hsa-mir-29b-1, hsa-mir-29b-2, hsa-mir-29c, hsa-mir-300, hsa-mir-301a, hsa-mir-301b, hsa-mir-302a, hsa-mir-302b, hsa-mir-302c, hsa-mir-302d, hsa-mir-302e, hsa-mir-302f, hsa-mir-30a, hsa-mir-30b,
hsa-mir-30c-1, hsa-mir-30c-2, hsa-mir-30d, hsa-mir-30e, hsa-mir-31, hsa-mir-3130-1, hsa-mir-3130-2, hsa-mir-3148, hsa-mir-3151, hsa-mir-3163, hsa-mir-3179-1, hsa-mir-3179-2, hsa-mir-3179-3, hsa-mir-3186, hsa-mir-3196, hsa-mir-32, hsa-mir-320a, hsa-mir-320b-1, hsa-mir-320b-2, hsa-mir-320c-1, hsa-mir-320c-2, hsa-mir-320d-1, hsa-mir-320d-2, hsa-mir-320e, hsa-mir-323a,
hsa-mir-323b, hsa-mir-324, hsa-mir-325, hsa-mir-326, hsa-mir-328, hsa-mir-329-1, hsa-mir-329-2, hsa-mir-330, hsa-mir-331, hsa-mir-335, hsa-mir-337, hsa-mir-338, hsa-mir-339, hsa-mir-33a, hsa-mir-33b, hsa-mir-340, hsa-mir-342, hsa-mir-345, hsa-mir-346, hsa-mir-34a, hsa-mir-34b, hsa-mir-34c, hsa-mir-361, hsa-mir-362, hsa-mir-363,
hsa-mir-365a, hsa-mir-365b, hsa-mir-367, hsa-mir-369, hsa-mir-370, hsa-mir-371a, hsa-mir-372, hsa-mir-373, hsa-mir-374a, hsa-mir-374b, hsa-mir-375, hsa-mir-376a-1, hsa-mir-376a-2, hsa-mir-376b, hsa-mir-376c, hsa-mir-377, hsa-mir-378a, hsa-mir-378b, hsa-mir-378c, hsa-mir-378d-1, hsa-mir-378d-2, hsa-mir-378e, hsa-mir-378f, hsa-mir-378g, hsa-mir-378h,
hsa-mir-378i, hsa-mir-379, hsa-mir-381, hsa-mir-382, hsa-mir-383, hsa-mir-384, hsa-mir-3940, hsa-mir-409, hsa-mir-410, hsa-mir-411, hsa-mir-421, hsa-mir-422a, hsa-mir-423, hsa-mir-424, hsa-mir-425, hsa-mir-4257, hsa-mir-429, hsa-mir-4306, hsa-mir-431, hsa-mir-432, hsa-mir-433, hsa-mir-448, hsa-mir-449a, hsa-mir-449b, hsa-mir-449c,
hsa-mir-450a-1, hsa-mir-450a-2, hsa-mir-450b, hsa-mir-451a, hsa-mir-451b, hsa-mir-452, hsa-mir-454, hsa-mir-455, hsa-mir-483, hsa-mir-484, hsa-mir-485, hsa-mir-487a, hsa-mir-487b, hsa-mir-488, hsa-mir-489, hsa-mir-490, hsa-mir-491, hsa-mir-492, hsa-mir-493, hsa-mir-494, hsa-mir-495, hsa-mir-497, hsa-mir-498, hsa-mir-499a, hsa-mir-499b,
hsa-mir-500a, hsa-mir-500b, hsa-mir-501, hsa-mir-502, hsa-mir-503, hsa-mir-504, hsa-mir-505, hsa-mir-506, hsa-mir-507, hsa-mir-508, hsa-mir-509-1, hsa-mir-509-2, hsa-mir-509-3, hsa-mir-510, hsa-mir-512-1, hsa-mir-512-2, hsa-mir-513a-1, hsa-mir-513a-2, hsa-mir-513b, hsa-mir-513c, hsa-mir-514a-1, hsa-mir-514a-2, hsa-mir-514a-3, hsa-mir-515-1, hsa-mir-515-2,
hsa-mir-516a-1, hsa-mir-516a-2, hsa-mir-516b-1, hsa-mir-516b-2, hsa-mir-517a, hsa-mir-517c, hsa-mir-518a-1, hsa-mir-518a-2, hsa-mir-518b, hsa-mir-518c, hsa-mir-518e, hsa-mir-518f, hsa-mir-519a-1, hsa-mir-519a-2, hsa-mir-519b, hsa-mir-519c, hsa-mir-519d, hsa-mir-519e, hsa-mir-520a, hsa-mir-520b, hsa-mir-520c, hsa-mir-520d, hsa-mir-520e, hsa-mir-520f, hsa-mir-520g,
hsa-mir-520h, hsa-mir-521-1, hsa-mir-521-2, hsa-mir-522, hsa-mir-523, hsa-mir-524, hsa-mir-525, hsa-mir-526a-1, hsa-mir-526a-2, hsa-mir-526b, hsa-mir-527, hsa-mir-532, hsa-mir-539, hsa-mir-542, hsa-mir-544a, hsa-mir-544b, hsa-mir-548a-1, hsa-mir-548a-2, hsa-mir-548a-3, hsa-mir-548b, hsa-mir-548c, hsa-mir-548d-1, hsa-mir-548d-2, hsa-mir-550a-1, hsa-mir-550a-2,
hsa-mir-550a-3, hsa-mir-550b-1, hsa-mir-550b-2, hsa-mir-551a, hsa-mir-552, hsa-mir-557, hsa-mir-561, hsa-mir-564, hsa-mir-567, hsa-mir-569, hsa-mir-570, hsa-mir-571, hsa-mir-572, hsa-mir-574, hsa-mir-575, hsa-mir-577, hsa-mir-583, hsa-mir-584, hsa-mir-590, hsa-mir-591, hsa-mir-592, hsa-mir-593, hsa-mir-595, hsa-mir-596, hsa-mir-598,
hsa-mir-599, hsa-mir-601, hsa-mir-602, hsa-mir-603, hsa-mir-605, hsa-mir-608, hsa-mir-610, hsa-mir-612, hsa-mir-614, hsa-mir-615, hsa-mir-616, hsa-mir-617, hsa-mir-621, hsa-mir-622, hsa-mir-624, hsa-mir-625, hsa-mir-628, hsa-mir-629, hsa-mir-630, hsa-mir-632, hsa-mir-633, hsa-mir-636, hsa-mir-637, hsa-mir-638, hsa-mir-640,
hsa-mir-642a, hsa-mir-642b, hsa-mir-646, hsa-mir-647, hsa-mir-648, hsa-mir-650, hsa-mir-652, hsa-mir-655, hsa-mir-657, hsa-mir-658, hsa-mir-659, hsa-mir-660, hsa-mir-661, hsa-mir-663a, hsa-mir-663b, hsa-mir-668, hsa-mir-671, hsa-mir-675, hsa-mir-7-1, hsa-mir-7-2, hsa-mir-7-3, hsa-mir-708, hsa-mir-711, hsa-mir-718, hsa-mir-744,
hsa-mir-758, hsa-mir-760, hsa-mir-765, hsa-mir-766, hsa-mir-767, hsa-mir-873, hsa-mir-874, hsa-mir-885, hsa-mir-9-1, hsa-mir-9-2, hsa-mir-9-3, hsa-mir-922, hsa-mir-92a-1, hsa-mir-92a-2, hsa-mir-92b, hsa-mir-93, hsa-mir-933, hsa-mir-938, hsa-mir-941-1, hsa-mir-941-3, hsa-mir-941-4, hsa-mir-942, hsa-mir-944, hsa-mir-95, hsa-mir-96,
hsa-mir-98, hsa-mir-99a, hsa-mir-99b
